Organism: Rattus norvegicus
Source: Gene Ontology annotations
Aspect: biological process
Evidence codes: ISO sequence orthology

Genes annotated directly (3):
- Igf2 (insulin-like growth factor 2): involved in, ISO
- Zfp568 (zinc finger protein 568): acts upstream of or within, ISO | involved in, ISO
- Zfp84 (zinc finger protein 84): acts upstream of or within, ISO | involved in, ISO

Genes annotated directly: acts upstream of or within, ISO (5):
Wnt7b, Trim28, Vcam1, Setd2, Cdkn1c

Further genes annotated to more specific terms (25):
Ccn1, Zfp36l1, Adm, Fzd5, Tmed2, Ncoa1, Llgl2, St14, Dnajb6, Socs3, Grb2, Bmp5, Itga4, Gjb5, Grhl2, Rspo3, Gcm1, Erf, Bmp7, Il10, Spint2, Fgfr2, Ncoa3, Lef1, Spint1

GO term: embryonic placenta morphogenesis
The process in which the embryonic placenta is generated and organized.
Identifier: GO:0060669
Parent terms: is a embryonic morphogenesis; part of embryonic placenta development
Child terms with annotated genes: labyrinthine layer morphogenesis (27)
